Organism: Gallus gallus
Source: miRDB v6.0
Method: targets predicted by MirTarget, scored from 50 to 100; a score above 80 is most likely real

Predicted targets, score 80 to 90 (1):
CARTPT

microRNA: gga-miR-7475-3p
